Organism: Homo sapiens
Source: Orphanet rare diseases and associated genes

Associated genes (1):
- TPP1 (tripeptidyl peptidase 1): disease-causing germline mutation(s), PMID:32412666 PMID:34733232

Disease: Infantile CLN2 disease
Identifier: ORPHA:699751
Parent terms: is a CLN2 disease
